Organism: Rattus norvegicus
Source: Rat Genome Database disease ontology annotations
Evidence codes: ISO sequence orthology

Genes annotated directly (1):
- Samhd1 (SAM and HD domain containing deoxynucleoside triphosphate triphosphohydrolase 1): ISO from OMIM; ISO from ClinVar PMID:19525956

Disease: Chilblain Lupus 2
Identifier: DOID:9004067
Synonyms: CHBL2
Parent terms: is a Chilblain lupus; is a Chilblains
